Organism: Homo sapiens
Source: DSigDB
Evidence: PubChem bioassay activity

Targets (5):
- AR (androgen receptor): Potency 10.5909 uM
- CYP19A1 (cytochrome P450 family 19 subfamily A member 1): Potency 10.5909 uM
- ESR1 (estrogen receptor 1): ER Potency (uM) 17.4422 uM; Potency 21.1317 uM
- PPARD (peroxisome proliferator activated receptor delta): Potency 26.6011 uM
- TDP1 (tyrosyl-DNA phosphodiesterase 1): Potency 3.3498 uM; Potency 4.7318 uM

Compound: Cloflucarban
